Organism: Mus musculus (genes given as human orthologs)
Source: Harmonizome dataset MPO Gene-Phenotype Associations
Set type: phenotype
Association: gene-phenotype associations from phenotyping studies of knockout mice
Measurement: association by various assays depending on phenotype

Genes (2):
- ADGRV1 (adhesion G protein-coupled receptor V1)
- MYO7A (myosin VIIA)

Gene list: abnormal cochlear hair bundle ankle links morphology
any structural anomaly in the long, single-stranded filaments that form a dense web or mesh around the base of cochlear hair bundles just above the region in which the stereocilia begin to taper down; in the mouse, ankle links are only a transient feature of the developing cochlear hair bundles, present predominantly from P2 though P9, but are absent by P12; ankle links are disrupted by treatment of hair cells with EGTA and subtilisin but not by La3+ and elastase (Mammalian Phenotype Ontology, MP_0004581)
Link: http://www.informatics.jax.org/searches/Phat.cgi?id=MP:0004581
